Gene list: Fibroblast Epithelium Human
Species: Homo sapiens
Database: Enrichr library CellMarker 2024
Set type: marker genes of a cell type
Resource: http://bio-bigdata.hrbmu.edu.cn/CellMarker/

Genes (50):
MAPRE3, NR2F1, HAND1, PCLAF, MBL2, PDLIM3, APOD, COL9A3, GREM1, NPY, EBF2, RAMP1, HMGA2, CXCL13, IFIT3, TOP2A, WNT4, THY1, TYMS, PDGFRA, SCN7A, MMP11, CLEC2B, SCUBE2, INSC,
BMP2, TNFSF11, POSTN, OSR2, CD24, TFPI2, COL6A5, DLK1, FABP5, FBLN1, CXCL10, CCL21, LXN, PTGDS, PTN, GDF10, GINS2, COL28A1, WNT5B, OLFM3, MKI67, GPX3, CENPF, BMP3, PRRX1
